# CCNA1

Organism: Homo sapiens
Source: Harmonizome dataset MSigDB Cancer Gene Co-expression Modules
Set type: co-expressed gene
Association: gene-gene associations by co-expression of genes across collections of microarray samples
Measurement: gene expression by microarray or RNA-seq

cyclin A1. The protein encoded by this gene belongs to the highly conserved cyclin family, whose members are characterized by a dramatic periodicity in protein abundance through the cell cycle. Cyclins function as regulators of CDK kinases. Different cyclins exhibit distinct expression and degradation patterns which contribute to the temporal coordination of each mitotic event. The cyclin encoded by this gene was shown to be expressed in testis and brain, as well as in several leukemic cell lines, and is thought to primarily function in the control of the germline meiotic cell cycle. This cyclin binds both CDK2 and CDC2 kinases, which give two distinct kinase activities, one appearing in S phase, the other in G2, and thus regulate separate functions in cell cycle. This cyclin was found to bind to important cell cycle regulators, such as Rb family proteins, transcription factor E2F-1, and the p21 family proteins. Multiple transcript variants encoding different isoforms have been found for this gene. [provided by RefSeq, Jul 2008] (NCBI Entrez Gene Database, 8900)

Genes (66):
ACR ACRV1 ACSBG2 ACTL7A ACTL7B AKAP3 ANKRD7 APH1B CABYR CCDC70 CCIN CCNA1 CLPB CRISP2 DDX25 DNALI1 FSCN3 GAPDHS GID4 GRK4 GSG1 GSTM3 HSPA1L IL13RA2 IQCE
KCNK4 KDM4D LDHC LOC81691 MLF1 MROH7 MS4A5 OAZ3 ODF1 ODF2 PDHA2 PGK2 PHF7 PIAS2 PLAAT1 PPP1R2C PRM1 PRM2 RBMXL2 RFPL3S RIBC2 ROPN1 SLC6A16 SOX5 SPA17
SPACA9 SPAG6 SPATA6 TCFL5 TCP11 TEX14 TKTL1 TNP1 TPTE TSSK2 TUBA3C UBQLN3 YBX2 ZC2HC1C ZMYND10 ZPBP

Link: http://www.broadinstitute.org/gsea/msigdb/cards/GNF2_CCNA1
